Set: protein homooligomerization (GO:0051260)
Species: Drosophila melanogaster
Database: FlyEnrichr library GO Biological Process 2018
Set type: genes annotated to a Gene Ontology biological process

Genes (13):
alphaSnap, atl, Blm, CG16985, CG16986, CG34189, Dark, Klp61F, mtDNA-helicase, neur, PCNA2, TppII, v
